Joubert syndrome 3
Rattus norvegicus, Rat Genome Database disease ontology annotations

A Joubert syndrome that has material basis in homozygous mutation in the AHI1 gene on chromosome 6q23.3.

Identifier: DOID:0110998
Synonyms: AHI1-RELATED CONDITION; JBTS3
Parent terms: is a Joubert syndrome; is a ocular motility disease; is a Muscle Hypotonia
Evidence codes: ISO sequence orthology; ISS sequence or structural similarity

Genes annotated directly (1):
- Ahi1 (Abelson helper integration site 1): ISO from CTD; ISO from OMIM; ISO from ClinVar PMID:15322546; 9 more
